abolished cell division timing change upon nitrogen source shift
Schizosaccharomyces pombe, PomBase single-locus phenotype annotations

A phenotype in which a cell does not alter the timing or rate of cell division when shifted from one nitrogen source to another. Normally, cell division is delayed upon shifting from a poor to a rich nitrogen source, and accelerated upon shifting from a rich to a poor nitrogen source.

Identifier: FYPO:0004701
Synonyms: abolished change in cell division timing upon nitrogen source shift
Parent terms: is a cell population phenotype

Genes whose perturbation gives this phenotype (1):
- wee1 (protein kinase Wee1): wee1-50 (amino_acid_mutation, Not assayed or wild type, microscopy) PMID:689088
